Organism: Homo sapiens
Source: miEAA, miRPathDB Reactome mature

microRNAs (36):
hsa-miR-2054, hsa-miR-365a-3p, hsa-miR-653-5p, hsa-miR-27b-3p, hsa-miR-143-3p, hsa-miR-4643, hsa-miR-27a-3p, hsa-miR-760, hsa-miR-454-3p, hsa-miR-155-5p, hsa-miR-130a-3p, hsa-miR-4295, hsa-miR-378a-3p, hsa-miR-429, hsa-miR-543, hsa-miR-200c-3p, hsa-miR-224-5p, hsa-miR-200a-3p, hsa-miR-3143, hsa-miR-200b-3p, hsa-miR-152-3p, hsa-miR-4632-3p, hsa-miR-6894-5p, hsa-miR-615-3p, hsa-miR-126-3p,
hsa-miR-6716-5p, hsa-miR-488-3p, hsa-miR-139-5p, hsa-miR-17-5p, hsa-miR-3666, hsa-miR-433-3p, hsa-miR-6730-5p, hsa-miR-4693-3p, hsa-let-7a-5p, hsa-miR-301a-3p, hsa-miR-301b-3p

microRNA set: Constitutive Signaling by Ligand-Responsive EGFR Cancer Variants
